# SNS-314

Organism: Homo sapiens
Source: DGIdb

Targets (42):
- AURKA (aurora kinase A): inhibitor; ChEMBL, DTC, GuideToPharmacology, MyCancerGenome, TTD, TdgClinicalTrial
- AURKB (aurora kinase B): inhibitor; ChEMBL, GuideToPharmacology, MyCancerGenome, TTD, TdgClinicalTrial
- AURKC (aurora kinase C): inhibitor; ChEMBL, MyCancerGenome, TTD
- BRSK1 (BR serine/threonine kinase 1): DTC
- CAMK2B (calcium/calmodulin dependent protein kinase II beta): DTC
- CAMK2D (calcium/calmodulin dependent protein kinase II delta): DTC
- CAMK2G (calcium/calmodulin dependent protein kinase II gamma): DTC
- CDK1 (cyclin dependent kinase 1): DTC
- CDK19 (cyclin dependent kinase 19): DTC
- CDK8 (cyclin dependent kinase 8): DTC
- CHEK2 (checkpoint kinase 2): DTC
- CLK4 (CDC like kinase 4): DTC
- CSNK1G2 (casein kinase 1 gamma 2): DTC
- DYRK3 (dual specificity tyrosine phosphorylation regulated kinase 3): DTC
- EPHA2 (EPH receptor A2): DTC
- FRK (fyn related Src family tyrosine kinase): DTC
- HIPK4 (homeodomain interacting protein kinase 4): DTC
- IRAK1 (interleukin 1 receptor associated kinase 1): DTC
- IRAK4 (interleukin 1 receptor associated kinase 4): DTC
- KDR (kinase insert domain receptor): DTC
- KIT (KIT proto-oncogene, receptor tyrosine kinase): DTC
- MAP3K20 (mitogen-activated protein kinase kinase kinase 20): DTC
- MAPK13 (mitogen-activated protein kinase 13): DTC
- MELK (maternal embryonic leucine zipper kinase): DTC
- MET (MET proto-oncogene, receptor tyrosine kinase): DTC
- MINK1 (misshapen like kinase 1): DTC
- MKNK2 (MAPK interacting serine/threonine kinase 2): DTC
- NEK4 (NIMA related kinase 4): DTC
- NTRK2 (neurotrophic receptor tyrosine kinase 2): DTC
- NTRK3 (neurotrophic receptor tyrosine kinase 3): DTC
- PDGFRB (platelet derived growth factor receptor beta): DTC
- PLK4 (polo like kinase 4): DTC
- PRKCD (protein kinase C delta): DTC
- PRKD2 (protein kinase D2): DTC
- PTK2 (protein tyrosine kinase 2): DTC
- RET (ret proto-oncogene): DTC
- ROCK2 (Rho associated coiled-coil containing protein kinase 2): DTC
- ROS1 (ROS proto-oncogene 1, receptor tyrosine kinase): DTC
- RPS6KB1 (ribosomal protein S6 kinase B1): DTC
- SLK (STE20 like kinase): DTC
- SRPK1 (SRSF protein kinase 1): DTC
- TYRO3 (TYRO3 protein tyrosine kinase): DTC
